Organism: Drosophila melanogaster
Source: Alliance of Genome Resources curated wild-type expression

Genes expressed here (1):
- fra (frazzled): (pupal stage P7, immunohistochemistry) PMID:22794263

Structure: rhabdomere R1
Any rhabdomere (FBbt:00004212) that is part of some photoreceptor cell R1 (FBbt:00004213).
Identifier: FBbt:00004214
Parent terms: is a rhabdomere of eye photoreceptor cell; part of photoreceptor cell R1
